atp
Homo sapiens, Harmonizome dataset GeneRIF Biological Term Annotations

Set type: biological term
Association: gene-biological term associations from literature-supported statements describing functions of genes
Measurement: association by literature curation

Genes (402):
ABCA1, ABCA4, ABCB1, ABCB6, ABCB9, ABCC1, ABCC3, ABCC4, ABCC6, ABCC8, ABCG2, ABL1, ACLY, ACO1, ACOT12, ACTA1, ACTC1, ADAM12, ADAMTS5, ADK, ADORA3, AFAP1, AFG3L2, AGER, AHR,
AK1, AK7, AK8, AKT1, ALOX5, AMPD2, APAF1, APBA3, APOA1, APP, AREG, ASIC3, ATM, ATP1A1, ATP5F1A, ATP5F1B, ATP5F1C, ATP5F1E, ATP5MJ, ATP5MK, ATP5PF, ATP5PO, ATP6V1E1, ATP7A, ATP7B,
ATR, ATRX, AURKA, BAG1, BCL2, BDKRB2, BLM, BNIP3, BRIP1, C1GALT1, C3, CAB39, CALM1, CAMK1, CAMP, CASC3, CASP1, CASP3, CASP8, CASP9, CAV1, CCL2, CCL20, CCN1, CDC7,
CDK2, CDK7, CDK9, CDKN1A, CDKN1B, CENPE, CFTR, CGAS, CHEK1, CHRNA3, CHRNB4, CKMT1B, CLCN1, CLCN3, CLCN5, COL5A1, COX5B, CR1, CRP, CRYAA, CRYAB, CS, CTNNB1, CTNS, CXCL8,
DBF4, DDX39B, DGKE, DHX58, DHX9, DLD, DLST, DMC1, DNAJA3, DVL1, EGF, EGFR, EGR1, EHD1, EIF4A3, EIF4G1, ELANE, ENTPD1, ERBB2, ERBB3, ERCC6, F2, F2R, FABP4, FARS2,
FAS, GALK1, GALK2, GAPDH, GBF1, GEMIN5, GET3, GFER, GJA1, GMDS, GRK2, GRK3, GSK3B, GSS, GZMB, HBEGF, HIF1A, HK3, HMGB1, HNRNPD, HNRNPK, HRG, HSD11B2, HSP90AA1, HSP90AA2P,
HSPA1A, HSPA4, HSPA9, HSPB1, HSPH1, HTT, IFIH1, IFNG, IGF1, IGF2, IKBKB, IL10, IL18, IL1B, IL2, IL6, INS, ITPR1, JAK2, JAK3, KAT2A, KAT2B, KATNA1, KCNJ11, KCNJ12,
KCNJ8, KCNQ1, KHK, KIF11, KIF5B, KLHL14, LGALS3, LMNA, LMTK3, LPAR1, LPAR2, LPAR3, MAGOH, MAP2K6, MAPK1, MAPK14, MAPK3, MAPT, MDM2, ME2, ME3, MEGF10, MLKL, MMP1, MMP2,
MMP3, MRPL36, MSH2, MSH3, MSH4, MSH5, MSH6, MT-ATP6, MT-ATP8, MT-CO2, MT-ND4, MT-ND5, MT-TL2, MTHFD1, MTOR, MYBPC1, MYC, MYLK, MYO3A, MYO6, MYO9B, NADK, NADK2, NAE1, NAIP,
NAMPT, NAT1, NDUFA1, NDUFB6, NEDD8, NEWENTRY, NLRP12, NLRP3, NME1, NMNAT1, NMNAT2, NMNAT3, NOD1, NOD2, NOS3, NPR1, NPR2, NPTX2, NPY, NR2F2, NR3C1, NSF, NT5E, NUDT21, NUTF2,
OGDH, OGG1, OPA1, OPLAH, ORAI1, P2RX1, P2RX2, P2RX3, P2RX4, P2RX5, P2RX7, P2RY1, P2RY11, P2RY12, P2RY2, P2RY4, P2RY6, PANX1, PARP1, PARS2, PDE3B, PDK2, PDPK1, PDXK, PEX19,
PEX5, PFKFB3, PFKM, PHB1, PI4K2A, PI4KB, PIF1, PINK1, PKD1, PKDCC, PKLR, PLIN2, PMM2, PNKP, PPFIA1, PRDX1, PRKAA1, PRKAA2, PRKACA, PRKACB, PRKAG2, PRKCA, PRKCD, PRPS1, PSME1,
PTEN, PTGIR, PTGS2, PTHLH, PTK2, PTK2B, PTPA, PXN, RAD50, RAD51, RALA, RALBP1, RAN, RAPGEF3, RBM42, RBM8A, RECQL5, RHO, RHOA, RIGI, RRP8, RUVBL2, RXRA, SCYL2, SELL,
SHPK, SIRT3, SIRT4, SLC17A9, SLC1A1, SLC1A3, SLC25A27, SLC25A31, SLC25A4, SLC25A47, SLC25A5, SLC2A1, SLC2A3, SLC8A1, SMAD3, SMAD5, SMAD9, SOD1, SPAST, SPG7, SPHK1, SRC, SRR, SRXN1, STAT3,
STC1, STIM1, STIP1, STK11, STOML2, STRADA, STX1A, TAF1, TAP1, TAP2, TGFA, TGFB1, TGM2, TLR4, TMEM70, TMSB4X, TNF, TNNT2, TOP1, TOP2A, TOR1A, TP53, TPM1, TPX2, TRPC5,
TRPM2, TRPM4, TRPM6, TRPV1, TRPV3, TRPV4, TRPV6, TXNRD1, TYK2, UBA3, UBA5, UBE2I, UCP1, UCP3, UFM1, UPF1, VDAC1, VHL, VPS4A, VPS4B, VTA1, XPO6, YARS1, YWHAE, YWHAG,
YWHAQ, YWHAZ
